# increased stomach mucosa thickness

Organism: Rattus norvegicus
Source: Rat Genome Database, Mammalian Phenotype annotations

greater than the normal depth or width of the of the mucous layer of the stomach wall

Genes whose perturbation gives this phenotype (1):
- Kcnq1 (potassium voltage-gated channel subfamily Q member 1): PMID:16368876

Identifier: MP:0005211
Synonyms: expanded mucosal thickness of the stomach; increased thickness of gastric mucosa
Parent terms: is a stomach mucosa hyperplasia
